# Neurotrophin signaling pathway (part 1 of 2)

Organism: Homo sapiens
Source: miEAA, KEGG mature

microRNAs (1717):
hsa-let-7a-2-3p, hsa-let-7a-3p, hsa-let-7a-5p, hsa-let-7b-3p, hsa-let-7b-5p, hsa-let-7c-3p, hsa-let-7c-5p, hsa-let-7d-5p, hsa-let-7e-5p, hsa-let-7f-1-3p, hsa-let-7f-2-3p, hsa-let-7f-5p, hsa-let-7g-3p, hsa-let-7g-5p, hsa-let-7i-5p, hsa-miR-1-3p, hsa-miR-1-5p, hsa-miR-100-3p, hsa-miR-100-5p, hsa-miR-101-3p, hsa-miR-101-5p, hsa-miR-103a-2-5p, hsa-miR-103a-3p, hsa-miR-105-5p, hsa-miR-106a-3p,
hsa-miR-106a-5p, hsa-miR-106b-3p, hsa-miR-106b-5p, hsa-miR-107, hsa-miR-10a-3p, hsa-miR-10a-5p, hsa-miR-10b-3p, hsa-miR-10b-5p, hsa-miR-1178-3p, hsa-miR-1178-5p, hsa-miR-1179, hsa-miR-1180-5p, hsa-miR-1182, hsa-miR-1183, hsa-miR-1184, hsa-miR-1185-1-3p, hsa-miR-1185-2-3p, hsa-miR-1185-5p, hsa-miR-1193, hsa-miR-1199-3p, hsa-miR-1200, hsa-miR-1202, hsa-miR-1205, hsa-miR-1207-3p, hsa-miR-1207-5p,
hsa-miR-1208, hsa-miR-122-5p, hsa-miR-1224-3p, hsa-miR-1225-3p, hsa-miR-1225-5p, hsa-miR-1226-3p, hsa-miR-1227-3p, hsa-miR-1227-5p, hsa-miR-1228-3p, hsa-miR-1229-3p, hsa-miR-122b-3p, hsa-miR-122b-5p, hsa-miR-1231, hsa-miR-1233-3p, hsa-miR-1233-5p, hsa-miR-1234-3p, hsa-miR-1236-3p, hsa-miR-1236-5p, hsa-miR-1237-3p, hsa-miR-1237-5p, hsa-miR-124-3p, hsa-miR-124-5p, hsa-miR-1243, hsa-miR-1244, hsa-miR-1245b-3p,
hsa-miR-1245b-5p, hsa-miR-1246, hsa-miR-1247-3p, hsa-miR-1248, hsa-miR-1249-3p, hsa-miR-1249-5p, hsa-miR-1250-3p, hsa-miR-1251-3p, hsa-miR-1252-3p, hsa-miR-1252-5p, hsa-miR-1253, hsa-miR-1255a, hsa-miR-1255b-5p, hsa-miR-1257, hsa-miR-125a-3p, hsa-miR-125a-5p, hsa-miR-125b-1-3p, hsa-miR-125b-5p, hsa-miR-126-3p, hsa-miR-126-5p, hsa-miR-1260a, hsa-miR-1260b, hsa-miR-1261, hsa-miR-1262, hsa-miR-1264,
hsa-miR-1266-3p, hsa-miR-1266-5p, hsa-miR-1267, hsa-miR-1268a, hsa-miR-1268b, hsa-miR-127-5p, hsa-miR-1271-5p, hsa-miR-1272, hsa-miR-1273h-3p, hsa-miR-1273h-5p, hsa-miR-1275, hsa-miR-1276, hsa-miR-1277-5p, hsa-miR-1279, hsa-miR-128-1-5p, hsa-miR-128-2-5p, hsa-miR-128-3p, hsa-miR-1281, hsa-miR-1283, hsa-miR-1284, hsa-miR-1285-3p, hsa-miR-1285-5p, hsa-miR-1288-5p, hsa-miR-1289, hsa-miR-129-1-3p,
hsa-miR-129-5p, hsa-miR-1290, hsa-miR-1293, hsa-miR-1294, hsa-miR-1295b-5p, hsa-miR-1296-3p, hsa-miR-1296-5p, hsa-miR-1297, hsa-miR-1298-5p, hsa-miR-1301-5p, hsa-miR-1303, hsa-miR-1304-3p, hsa-miR-1304-5p, hsa-miR-1305, hsa-miR-1306-5p, hsa-miR-1307-3p, hsa-miR-130a-3p, hsa-miR-130b-3p, hsa-miR-130b-5p, hsa-miR-132-3p, hsa-miR-1321, hsa-miR-1324, hsa-miR-133a-3p, hsa-miR-133a-5p, hsa-miR-133b,
hsa-miR-134-5p, hsa-miR-1343-3p, hsa-miR-1343-5p, hsa-miR-135a-3p, hsa-miR-135a-5p, hsa-miR-135b-3p, hsa-miR-135b-5p, hsa-miR-136-5p, hsa-miR-137-3p, hsa-miR-138-2-3p, hsa-miR-138-5p, hsa-miR-139-5p, hsa-miR-140-3p, hsa-miR-141-3p, hsa-miR-142-3p, hsa-miR-142-5p, hsa-miR-143-3p, hsa-miR-143-5p, hsa-miR-144-3p, hsa-miR-145-3p, hsa-miR-145-5p, hsa-miR-1468-3p, hsa-miR-146a-5p, hsa-miR-146b-3p, hsa-miR-146b-5p,
hsa-miR-1470, hsa-miR-148a-3p, hsa-miR-148a-5p, hsa-miR-148b-3p, hsa-miR-149-3p, hsa-miR-149-5p, hsa-miR-150-3p, hsa-miR-150-5p, hsa-miR-151a-3p, hsa-miR-151a-5p, hsa-miR-151b, hsa-miR-152-3p, hsa-miR-152-5p, hsa-miR-153-3p, hsa-miR-153-5p, hsa-miR-1537-5p, hsa-miR-1538, hsa-miR-154-3p, hsa-miR-155-3p, hsa-miR-155-5p, hsa-miR-15a-3p, hsa-miR-15a-5p, hsa-miR-15b-5p, hsa-miR-16-1-3p, hsa-miR-16-2-3p,
hsa-miR-16-5p, hsa-miR-17-3p, hsa-miR-17-5p, hsa-miR-181a-2-3p, hsa-miR-181a-3p, hsa-miR-181a-5p, hsa-miR-181b-2-3p, hsa-miR-181b-3p, hsa-miR-181b-5p, hsa-miR-181c-5p, hsa-miR-181d-5p, hsa-miR-182-3p, hsa-miR-182-5p, hsa-miR-1827, hsa-miR-183-3p, hsa-miR-183-5p, hsa-miR-184, hsa-miR-185-3p, hsa-miR-185-5p, hsa-miR-186-3p, hsa-miR-186-5p, hsa-miR-188-3p, hsa-miR-188-5p, hsa-miR-18a-3p, hsa-miR-18a-5p,
hsa-miR-18b-3p, hsa-miR-18b-5p, hsa-miR-1908-3p, hsa-miR-1908-5p, hsa-miR-1909-3p, hsa-miR-190a-3p, hsa-miR-190a-5p, hsa-miR-190b-5p, hsa-miR-191-5p, hsa-miR-1910-3p, hsa-miR-1910-5p, hsa-miR-1911-5p, hsa-miR-1912-3p, hsa-miR-1913, hsa-miR-1914-3p, hsa-miR-1915-3p, hsa-miR-1915-5p, hsa-miR-192-3p, hsa-miR-192-5p, hsa-miR-193a-3p, hsa-miR-193a-5p, hsa-miR-193b-3p, hsa-miR-193b-5p, hsa-miR-194-3p, hsa-miR-194-5p,
hsa-miR-195-3p, hsa-miR-195-5p, hsa-miR-196a-3p, hsa-miR-196a-5p, hsa-miR-196b-3p, hsa-miR-196b-5p, hsa-miR-197-3p, hsa-miR-1972, hsa-miR-1976, hsa-miR-198, hsa-miR-199a-3p, hsa-miR-199a-5p, hsa-miR-19a-3p, hsa-miR-19a-5p, hsa-miR-19b-1-5p, hsa-miR-19b-2-5p, hsa-miR-19b-3p, hsa-miR-200a-3p, hsa-miR-200b-3p, hsa-miR-200b-5p, hsa-miR-200c-3p, hsa-miR-200c-5p, hsa-miR-202-3p, hsa-miR-203a-3p, hsa-miR-203a-5p,
hsa-miR-203b-3p, hsa-miR-204-3p, hsa-miR-204-5p, hsa-miR-205-3p, hsa-miR-205-5p, hsa-miR-2052, hsa-miR-2053, hsa-miR-2054, hsa-miR-206, hsa-miR-208a-3p, hsa-miR-208a-5p, hsa-miR-208b-3p, hsa-miR-208b-5p, hsa-miR-20a-3p, hsa-miR-20a-5p, hsa-miR-20b-5p, hsa-miR-21-3p, hsa-miR-21-5p, hsa-miR-210-3p, hsa-miR-211-3p, hsa-miR-211-5p, hsa-miR-2110, hsa-miR-2113, hsa-miR-2115-3p, hsa-miR-2116-3p,
hsa-miR-2117, hsa-miR-212-3p, hsa-miR-214-3p, hsa-miR-214-5p, hsa-miR-215-3p, hsa-miR-215-5p, hsa-miR-216a-3p, hsa-miR-216a-5p, hsa-miR-216b-3p, hsa-miR-216b-5p, hsa-miR-217-5p, hsa-miR-218-1-3p, hsa-miR-218-2-3p, hsa-miR-218-5p, hsa-miR-219a-5p, hsa-miR-219b-3p, hsa-miR-22-3p, hsa-miR-221-3p, hsa-miR-221-5p, hsa-miR-222-3p, hsa-miR-223-3p, hsa-miR-223-5p, hsa-miR-224-3p, hsa-miR-224-5p, hsa-miR-2276-3p,
hsa-miR-2276-5p, hsa-miR-2278, hsa-miR-2355-3p, hsa-miR-2392, hsa-miR-23a-3p, hsa-miR-23a-5p, hsa-miR-23b-3p, hsa-miR-23b-5p, hsa-miR-24-2-5p, hsa-miR-24-3p, hsa-miR-2467-3p, hsa-miR-2467-5p, hsa-miR-25-3p, hsa-miR-25-5p, hsa-miR-2681-5p, hsa-miR-2682-3p, hsa-miR-26a-1-3p, hsa-miR-26a-5p, hsa-miR-26b-5p, hsa-miR-27a-3p, hsa-miR-27a-5p, hsa-miR-27b-3p, hsa-miR-28-3p, hsa-miR-28-5p, hsa-miR-2861,
hsa-miR-296-3p, hsa-miR-296-5p, hsa-miR-297, hsa-miR-298, hsa-miR-29a-3p, hsa-miR-29a-5p, hsa-miR-29b-1-5p, hsa-miR-29b-3p, hsa-miR-29c-3p, hsa-miR-300, hsa-miR-301a-3p, hsa-miR-301b-3p, hsa-miR-302a-3p, hsa-miR-302a-5p, hsa-miR-302b-3p, hsa-miR-302b-5p, hsa-miR-302c-3p, hsa-miR-302c-5p, hsa-miR-302d-3p, hsa-miR-302d-5p, hsa-miR-302e, hsa-miR-3064-3p, hsa-miR-3064-5p, hsa-miR-3065-3p, hsa-miR-3065-5p,
hsa-miR-3074-5p, hsa-miR-30a-3p, hsa-miR-30a-5p, hsa-miR-30b-3p, hsa-miR-30b-5p, hsa-miR-30c-1-3p, hsa-miR-30c-2-3p, hsa-miR-30c-5p, hsa-miR-30d-3p, hsa-miR-30d-5p, hsa-miR-30e-3p, hsa-miR-30e-5p, hsa-miR-31-3p, hsa-miR-31-5p, hsa-miR-3119, hsa-miR-3120-3p, hsa-miR-3121-5p, hsa-miR-3122, hsa-miR-3123, hsa-miR-3124-3p, hsa-miR-3125, hsa-miR-3126-5p, hsa-miR-3127-5p, hsa-miR-3128, hsa-miR-3130-5p,
hsa-miR-3133, hsa-miR-3134, hsa-miR-3135b, hsa-miR-3136-5p, hsa-miR-3137, hsa-miR-3140-3p, hsa-miR-3140-5p, hsa-miR-3142, hsa-miR-3143, hsa-miR-3145-5p, hsa-miR-3148, hsa-miR-3150a-3p, hsa-miR-3150b-3p, hsa-miR-3152-3p, hsa-miR-3152-5p, hsa-miR-3153, hsa-miR-3154, hsa-miR-3155a, hsa-miR-3155b, hsa-miR-3156-3p, hsa-miR-3157-3p, hsa-miR-3157-5p, hsa-miR-3158-5p, hsa-miR-3159, hsa-miR-3160-3p,
hsa-miR-3160-5p, hsa-miR-3161, hsa-miR-3162-3p, hsa-miR-3163, hsa-miR-3164, hsa-miR-3165, hsa-miR-3166, hsa-miR-3167, hsa-miR-3170, hsa-miR-3173-3p, hsa-miR-3175, hsa-miR-3176, hsa-miR-3178, hsa-miR-3179, hsa-miR-3180-5p, hsa-miR-3183, hsa-miR-3184-5p, hsa-miR-3185, hsa-miR-3187-3p, hsa-miR-3187-5p, hsa-miR-3188, hsa-miR-3190-3p, hsa-miR-3190-5p, hsa-miR-3191-5p, hsa-miR-3192-5p,
hsa-miR-3194-3p, hsa-miR-3194-5p, hsa-miR-3196, hsa-miR-3198, hsa-miR-32-3p, hsa-miR-32-5p, hsa-miR-3202, hsa-miR-320a-3p, hsa-miR-320b, hsa-miR-320c, hsa-miR-320d, hsa-miR-323a-3p, hsa-miR-323a-5p, hsa-miR-324-3p, hsa-miR-324-5p, hsa-miR-326, hsa-miR-328-3p, hsa-miR-328-5p, hsa-miR-329-3p, hsa-miR-329-5p, hsa-miR-330-3p, hsa-miR-330-5p, hsa-miR-331-3p, hsa-miR-331-5p, hsa-miR-335-3p,
hsa-miR-335-5p, hsa-miR-337-3p, hsa-miR-339-3p, hsa-miR-339-5p, hsa-miR-33a-3p, hsa-miR-33a-5p, hsa-miR-33b-5p, hsa-miR-340-3p, hsa-miR-340-5p, hsa-miR-342-3p, hsa-miR-342-5p, hsa-miR-345-3p, hsa-miR-345-5p, hsa-miR-346, hsa-miR-34a-3p, hsa-miR-34a-5p, hsa-miR-34b-3p, hsa-miR-34b-5p, hsa-miR-34c-5p, hsa-miR-3529-3p, hsa-miR-3605-5p, hsa-miR-3606-3p, hsa-miR-3609, hsa-miR-361-3p, hsa-miR-361-5p,
hsa-miR-3612, hsa-miR-3613-3p, hsa-miR-3614-3p, hsa-miR-3614-5p, hsa-miR-3616-3p, hsa-miR-3616-5p, hsa-miR-3617-5p, hsa-miR-3619-3p, hsa-miR-3619-5p, hsa-miR-362-3p, hsa-miR-3621, hsa-miR-3622a-3p, hsa-miR-3622b-3p, hsa-miR-3622b-5p, hsa-miR-363-3p, hsa-miR-363-5p, hsa-miR-3646, hsa-miR-3649, hsa-miR-3650, hsa-miR-3652, hsa-miR-3654, hsa-miR-3658, hsa-miR-3659, hsa-miR-365a-3p, hsa-miR-365a-5p,
hsa-miR-365b-3p, hsa-miR-365b-5p, hsa-miR-3662, hsa-miR-3664-3p, hsa-miR-3664-5p, hsa-miR-3665, hsa-miR-3666, hsa-miR-3667-5p, hsa-miR-367-3p, hsa-miR-367-5p, hsa-miR-3672, hsa-miR-3674, hsa-miR-3677-3p, hsa-miR-3678-3p, hsa-miR-3678-5p, hsa-miR-3680-3p, hsa-miR-3680-5p, hsa-miR-3681-3p, hsa-miR-3682-5p, hsa-miR-3685, hsa-miR-3686, hsa-miR-3689a-3p, hsa-miR-3689b-3p, hsa-miR-3689c, hsa-miR-3689d,
hsa-miR-369-3p, hsa-miR-3690, hsa-miR-3691-3p, hsa-miR-3691-5p, hsa-miR-3692-3p, hsa-miR-3692-5p, hsa-miR-370-3p, hsa-miR-370-5p, hsa-miR-3714, hsa-miR-371b-3p, hsa-miR-371b-5p, hsa-miR-372-3p, hsa-miR-373-3p, hsa-miR-373-5p, hsa-miR-374a-3p, hsa-miR-374a-5p, hsa-miR-374b-3p, hsa-miR-374b-5p, hsa-miR-374c-5p, hsa-miR-375-3p, hsa-miR-376a-3p, hsa-miR-376b-3p, hsa-miR-376c-3p, hsa-miR-377-3p, hsa-miR-377-5p,
hsa-miR-378a-3p, hsa-miR-378a-5p, hsa-miR-378b, hsa-miR-378c, hsa-miR-378d, hsa-miR-378e, hsa-miR-378f, hsa-miR-378h, hsa-miR-378i, hsa-miR-379-3p, hsa-miR-380-3p, hsa-miR-380-5p, hsa-miR-381-3p, hsa-miR-382-3p, hsa-miR-382-5p, hsa-miR-383-3p, hsa-miR-383-5p, hsa-miR-384, hsa-miR-3908, hsa-miR-3909, hsa-miR-3912-5p, hsa-miR-3913-5p, hsa-miR-3914, hsa-miR-3915, hsa-miR-3916,
hsa-miR-3919, hsa-miR-3922-3p, hsa-miR-3924, hsa-miR-3925-5p, hsa-miR-3926, hsa-miR-3927-3p, hsa-miR-3927-5p, hsa-miR-3928-3p, hsa-miR-3929, hsa-miR-3934-3p, hsa-miR-3934-5p, hsa-miR-3936, hsa-miR-3937, hsa-miR-3940-3p, hsa-miR-3941, hsa-miR-3942-3p, hsa-miR-3944-5p, hsa-miR-3972, hsa-miR-3975, hsa-miR-3976, hsa-miR-3977, hsa-miR-3978, hsa-miR-409-3p, hsa-miR-409-5p, hsa-miR-410-3p,
hsa-miR-411-3p, hsa-miR-411-5p, hsa-miR-412-3p, hsa-miR-421, hsa-miR-422a, hsa-miR-423-3p, hsa-miR-423-5p, hsa-miR-424-5p, hsa-miR-425-3p, hsa-miR-425-5p, hsa-miR-4252, hsa-miR-4253, hsa-miR-4254, hsa-miR-4255, hsa-miR-4257, hsa-miR-4260, hsa-miR-4261, hsa-miR-4262, hsa-miR-4264, hsa-miR-4265, hsa-miR-4268, hsa-miR-4270, hsa-miR-4271, hsa-miR-4275, hsa-miR-4276,
hsa-miR-4277, hsa-miR-4279, hsa-miR-4280, hsa-miR-4282, hsa-miR-4283, hsa-miR-4284, hsa-miR-4286, hsa-miR-4287, hsa-miR-4288, hsa-miR-429, hsa-miR-4290, hsa-miR-4291, hsa-miR-4292, hsa-miR-4294, hsa-miR-4295, hsa-miR-4296, hsa-miR-4297, hsa-miR-4299, hsa-miR-4300, hsa-miR-4301, hsa-miR-4304, hsa-miR-4306, hsa-miR-4308, hsa-miR-4309, hsa-miR-4310,
hsa-miR-4311, hsa-miR-4314, hsa-miR-4315, hsa-miR-4316, hsa-miR-4317, hsa-miR-432-3p, hsa-miR-4320, hsa-miR-4322, hsa-miR-4324, hsa-miR-4325, hsa-miR-4326, hsa-miR-4327, hsa-miR-4328, hsa-miR-433-3p, hsa-miR-433-5p, hsa-miR-4418, hsa-miR-4420, hsa-miR-4422, hsa-miR-4423-5p, hsa-miR-4424, hsa-miR-4426, hsa-miR-4428, hsa-miR-4429, hsa-miR-4430, hsa-miR-4433a-3p,
hsa-miR-4433b-3p, hsa-miR-4434, hsa-miR-4435, hsa-miR-4436a, hsa-miR-4437, hsa-miR-4438, hsa-miR-4439, hsa-miR-4441, hsa-miR-4445-5p, hsa-miR-4446-3p, hsa-miR-4446-5p, hsa-miR-4447, hsa-miR-4448, hsa-miR-4451, hsa-miR-4452, hsa-miR-4453, hsa-miR-4454, hsa-miR-4455, hsa-miR-4456, hsa-miR-4458, hsa-miR-4463, hsa-miR-4464, hsa-miR-4465, hsa-miR-4467, hsa-miR-4468,
hsa-miR-4469, hsa-miR-4470, hsa-miR-4471, hsa-miR-4472, hsa-miR-4473, hsa-miR-4475, hsa-miR-4476, hsa-miR-4477a, hsa-miR-4478, hsa-miR-448, hsa-miR-4480, hsa-miR-4482-3p, hsa-miR-4482-5p, hsa-miR-4483, hsa-miR-4486, hsa-miR-4487, hsa-miR-4488, hsa-miR-4490, hsa-miR-4492, hsa-miR-4493, hsa-miR-4495, hsa-miR-4496, hsa-miR-4497, hsa-miR-4498, hsa-miR-449a,
hsa-miR-449b-3p, hsa-miR-4500, hsa-miR-4504, hsa-miR-4505, hsa-miR-4508, hsa-miR-4509, hsa-miR-450a-1-3p, hsa-miR-450a-2-3p, hsa-miR-450b-3p, hsa-miR-450b-5p, hsa-miR-4510, hsa-miR-4511, hsa-miR-4514, hsa-miR-4516, hsa-miR-4517, hsa-miR-4518, hsa-miR-4519, hsa-miR-451a, hsa-miR-451b, hsa-miR-452-3p, hsa-miR-452-5p, hsa-miR-4520-2-3p, hsa-miR-4520-3p, hsa-miR-4522, hsa-miR-4524a-3p,
hsa-miR-4524a-5p, hsa-miR-4524b-3p, hsa-miR-4524b-5p, hsa-miR-4525, hsa-miR-4527, hsa-miR-4529-5p, hsa-miR-4530, hsa-miR-4531, hsa-miR-4534, hsa-miR-4537, hsa-miR-4538, hsa-miR-4539, hsa-miR-454-3p, hsa-miR-454-5p, hsa-miR-4540, hsa-miR-455-3p, hsa-miR-455-5p, hsa-miR-4632-3p, hsa-miR-4635, hsa-miR-4638-3p, hsa-miR-4638-5p, hsa-miR-4639-3p, hsa-miR-4639-5p, hsa-miR-4640-5p, hsa-miR-4643,
hsa-miR-4644, hsa-miR-4645-5p, hsa-miR-4646-3p, hsa-miR-4646-5p, hsa-miR-4647, hsa-miR-4649-3p, hsa-miR-4649-5p, hsa-miR-4650-5p, hsa-miR-4651, hsa-miR-4652-3p, hsa-miR-4653-3p, hsa-miR-4654, hsa-miR-4659a-3p, hsa-miR-4659a-5p, hsa-miR-4659b-3p, hsa-miR-4659b-5p, hsa-miR-466, hsa-miR-4660, hsa-miR-4661-5p, hsa-miR-4662a-3p, hsa-miR-4662b, hsa-miR-4663, hsa-miR-4664-5p, hsa-miR-4665-5p, hsa-miR-4666b,
hsa-miR-4667-3p, hsa-miR-4668-5p, hsa-miR-4670-5p, hsa-miR-4671-3p, hsa-miR-4673, hsa-miR-4674, hsa-miR-4675, hsa-miR-4676-3p, hsa-miR-4676-5p, hsa-miR-4678, hsa-miR-4680-3p, hsa-miR-4680-5p, hsa-miR-4682, hsa-miR-4684-5p, hsa-miR-4685-3p, hsa-miR-4686, hsa-miR-4687-3p, hsa-miR-4688, hsa-miR-4689, hsa-miR-4690-3p, hsa-miR-4691-3p, hsa-miR-4691-5p, hsa-miR-4692, hsa-miR-4693-3p, hsa-miR-4695-3p,
hsa-miR-4695-5p, hsa-miR-4696, hsa-miR-4697-3p, hsa-miR-4697-5p, hsa-miR-4698, hsa-miR-4699-3p, hsa-miR-4701-3p, hsa-miR-4703-3p, hsa-miR-4704-5p, hsa-miR-4706, hsa-miR-4708-5p, hsa-miR-4709-3p, hsa-miR-4709-5p, hsa-miR-4710, hsa-miR-4711-3p, hsa-miR-4711-5p, hsa-miR-4712-3p, hsa-miR-4712-5p, hsa-miR-4713-3p, hsa-miR-4713-5p, hsa-miR-4714-3p, hsa-miR-4715-3p, hsa-miR-4716-3p, hsa-miR-4716-5p, hsa-miR-4717-3p
